Organism: Xenopus laevis
Source: Alliance of Genome Resources disease annotations
Evidence codes: IEA electronic annotation

Associated genes (10):
- prph2.L (peripherin 2 (retinal degeneration, slow) L homeolog): implicated via orthology, IEA based on PRPH2 (Hsa)
- impg2.S (interphotoreceptor matrix proteoglycan 2 S homeolog): implicated via orthology, IEA based on IMPG2 (Hsa)
- best1.S (bestrophin 1 S homeolog): implicated via orthology, IEA based on BEST1 (Hsa)
- impg1.L (interphotoreceptor matrix proteoglycan 1 L homeolog): implicated via orthology, IEA based on IMPG1 (Hsa)
- prph2.S (peripherin 2 (retinal degeneration, slow) S homeolog): implicated via orthology, IEA based on PRPH2 (Hsa)
- best1.L (bestrophin 1 L homeolog): implicated via orthology, IEA based on BEST1 (Hsa)
- impg1.S (interphotoreceptor matrix proteoglycan 1 S homeolog): implicated via orthology, IEA based on IMPG1 (Hsa)
- htra1.S (htra serine peptidase 1 S homeolog): implicated via orthology, IEA based on HTRA1 (Hsa)
- htra1.L (htra serine peptidase 1 L homeolog): implicated via orthology, IEA based on HTRA1 (Hsa)
- impg2.L (interphotoreceptor matrix proteoglycan 2 L homeolog): implicated via orthology, IEA based on IMPG2 (Hsa)

Disease: vitelliform macular dystrophy
A macular degeneration that it is characterized by the disruption of cells in a small area near the center of the retina, the macula and may cause progressive vision loss.
Identifier: DOID:0050661
Synonyms: juvenile-onset vitelliform macular dystrophy; vitelliform dystrophy; vitelliform macular dystrophies
Parent terms: is a macular degeneration; is a Hereditary Eye Diseases
